Organism: Gallus gallus
Source: Gene Ontology annotations
Aspect: biological process
Evidence codes: IEA electronic annotation

Genes annotated directly (2):
- PARK7 (Parkinsonism associated deglycase): involved in, IEA
- DNAJA1 (DnaJ heat shock protein family (Hsp40) member A1): involved in, IEA

GO term: negative regulation of nitrosative stress-induced intrinsic apoptotic signaling pathway
Any process that stops, prevents or reduces the frequency, rate or extent of intrinsic apoptotic signaling pathway in response to nitrosative stress.
Identifier: GO:1905259
Synonyms: down regulation of intrinsic apoptotic signaling pathway in response to nitrosative stress; down regulation of nitrosative stress-induced intrinsic apoptotic signaling pathway; down-regulation of intrinsic apoptotic signaling pathway in response to nitrosative stress; down-regulation of nitrosative stress-induced intrinsic apoptotic signaling pathway; downregulation of intrinsic apoptotic signaling pathway in response to nitrosative stress; downregulation of nitrosative stress-induced intrinsic apoptotic signaling pathway
Parent terms: is a regulation of nitrosative stress-induced intrinsic apoptotic signaling pathway; is a negative regulation of intrinsic apoptotic signaling pathway
Regulates: negatively regulates intrinsic apoptotic signaling pathway in response to nitrosative stress
